# pyrimidine nucleotide binding (GO:0019103)

Organism: Mus musculus
Source: miEAA, GO Annotations indirect mature

microRNAs (12):
mmu-miR-10a-5p, mmu-miR-10b-5p, mmu-miR-1195, mmu-miR-133a-3p, mmu-miR-1a-3p, mmu-miR-206-3p, mmu-miR-290a-5p, mmu-miR-292a-5p, mmu-miR-3089-5p, mmu-miR-339-5p, mmu-miR-665-3p, mmu-miR-804
